Relations of Homo sapiens TMED9 in MSigDB transcription factor motif sets, through Pathway Commons

TMED9 has its expression controlled by AR; SP1; TCF3.